# M14.45

Organism: Homo sapiens
Source: BloodGen3 blood transcription modules
Method: co-expression across 16 blood transcriptome conditions

Genes (18):
- ATP1A1 (ATPase Na+/K+ transporting subunit alpha 1)
- MRPL18 (mitochondrial ribosomal protein L18)
- LOC653438
- FRG1 (FSHD region gene 1)
- DUSP11 (dual specificity phosphatase 11)
- CYB561A3 (cytochrome b561 family member A3)
- SELENOW (selenoprotein W)
- ARID5B (AT-rich interaction domain 5B)
- UBE2V2 (ubiquitin conjugating enzyme E2 V2)
- FAM110A (family with sequence similarity 110 member A)
- ZNF581 (zinc finger protein 581)
- SEL1L3 (SEL1L family member 3)
- TMX2 (thioredoxin related transmembrane protein 2)
- ACADM (acyl-CoA dehydrogenase medium chain)
- DUSP12 (dual specificity phosphatase 12)
- HSPH1 (heat shock protein family H (Hsp110) member 1)
- SRP68 (signal recognition particle 68)
- LOC642236

Module aggregate: A2
